Organism: Homo sapiens
Source: Enrichr library Jensen TISSUES
Set type: genes or proteins expressed in a tissue or cell type
Resource: http://tissues.jensenlab.org/

Genes (13):
- ST8SIA1 (ST8 alpha-N-acetyl-neuraminide alpha-2,8-sialyltransferase 1)
- ST8SIA6 (ST8 alpha-N-acetyl-neuraminide alpha-2,8-sialyltransferase 6)
- PHOX2A (paired like homeobox 2A)
- GRK3 (G protein-coupled receptor kinase 3)
- CHRNB3 (cholinergic receptor nicotinic beta 3 subunit)
- RAB39B (RAB39B, member RAS oncogene family)
- OPRL1 (opioid related nociceptin receptor 1)
- GRPR (gastrin releasing peptide receptor)
- ZC3H12A (zinc finger CCCH-type containing 12A)
- HDAC8 (histone deacetylase 8)
- CAMKK1 (calcium/calmodulin dependent protein kinase kinase 1)
- HSA-MIR-3613-3P
- PNOC (prepronociceptin)

Set: SK-N-BE(2)C_cell
